Organism: Arabidopsis thaliana
Source: AGRIS AtRegNet (part 4 of 4)

DAP-seq targets, PMID 27203113, continued:
AT1G36110, AT4G36230, AT4G10655, ING1, IKU1, AT5G60370, AT3G46050, AT5G53070, MLO4, AT5G17470, ABCG18, AT2G04395, AT5G33432, AT3G25719, AT5G41290, PHB, WRKY27, AT1G69160, AT3G57900, AT1G68780, AT3G06640, PAT1, SOFL1, CB5-B, AT3G24640,
MYB110, AT5G39250, AT1G77682, AT2G25910, AT1G54420, AT1G67340, AT2G34060, SPL2, AT3G06870, AT3G28220, AT1G63210, AT1G49360, AT3G62630, FYPP1, AT5G31412, AT3G11680, MLO12, AT2G06000, NIH, BGAL15, AT1G02470, AT1G70750, EB1C, PROT1, MES6,
AT2G21045, AT3G30300, AT1G54217, AT5G52840, AT5G50740, AT3G05620, IMK2, AT4G27510, CLASP, AT1G33080, DMP2, ACR12, AT2G37660, AT4G30940, CIPK5, AT1G71866, AT5G35777, AT1G05170, IQD29, AT5G67120, AT4G24290, AT1G19485, AT4G16200, AT1G73602, AT4G35335,
AT5G57345, MEE51, AT1G51290, AT2G23370, TAFII59, AT4G36080, mMDH2, AT2G18220, NDL2, AT1G65560, UTR2, AT1G43886, IDL2, AT3G11460, CCD1, AT5G39850, AT3G23633, AT5G45660, AT1G52191, UMAMIT36, AT4G32295, AT5G05890, AT3G16180, AT5G39580, AT2G04800,
AT1G17910, GTR2, AT1G63300, AT4G06670, AT4G09100, CcdA, AT4G28020, AT4G09520, AT1G53690, SHN1, AT2G46308, RHA1, AT1G53120, AT5G38690, AT3G21680, XTH12, AT5G07670, QRT1, AT3G22750, TH9, bZIP4, AT4G32480, GSL04, AT3G15300, RHS8,
AT1G77890, AT3G13672, PHYB, NF-YB11, AGL46, AT1G10350, AT1G29951, DL1E, AT2G06020, AT3G23600, AT4G01975, AT5G18450, TPC1, AT4G17470, CYP709B2, MYB62, AT3G50880, AT4G26280, AT4G15700, NIK3, NTM1, AT4G25320, ATKRS-1, AT3G29000, CYCD3;3,
AT2G29370, AT2G03913, AT5G21110, AT2G16385, AT2G41360, ERD3, AT2G37440, AT5G66800, AT4G35080, PGGT-I, AT1G80060, AT1G12672, AT2G33850, AT3G60540, NGA1, AT5G28750, LINC1, B ALPHA, AT1G20380, AT5G45000, RTFL20, NLP7, AT1G36940, UTR1, AT1G56423,
UGT72B3, TL29, AT3G27321, HXK3, RAC10, AT5G06265, SCL1, EDL1, MT2A, IQD22, UGP2, AT3G26440, GTE8, XIP1, AT1G03910, SEC, UGT85A2, ASG4, LPAT3, AT3G29830, AT3G54800, CPK27, AT1G67856, AT5G57150, AT5G18760,
AT5G57890, STM, CYP78A9, RTFL21, AT1G16520, AT2G07788, AT4G18220, PAD4, AT3G15350, NAC3, AT4G15730, AT5G49665, AT2G05765, RHD1, AT5G37530, AT5G43695, NP3, TMT1, RBL7, LOJ, AT1G49550, AT1G55260, AT5G26260, AT5G11350, AT3G23690,
DXPS1, AT3G58030, CCOAMT, GAD2, RAB7B, AT3G55020, AT5G44350, AT1G47860, AT3G63450, AT5G46550, AT3G17350, AT5G38850, AT1G47570, YUC6, AT3G58450, B70, AT4G18250, GRP4, TRM15, AT2G34020, GSTU12, AT3G13800, AT1G51330, PROT2, AT3G27570,
AIL6, AT3G14172, AT2G01630, UBP3, AT3G17720, AT1G72340, TMM, AT2G39415, AT1G57550, AT2G06560, AT1G74440, AT1G78310, OASB, AT3G12370, AT1G78250, GA3OX1, DEG1, IRX15, TET14, AT1G15890, AT2G44830, AT3G58720, RBOH F, TPR5, AT1G28390,
AT1G45163, AT1G09170, APRL4, NHX2, AT5G02940, AT2G40110, Tic20-IV, SIG2, MIR408, LEC2, FAR8, NUDT2, AT5G22310, LpxD2, YUC8, AT2G20618, STT3A, GLIP7, AT1G43330, AT1G76480, VAL3, CR88, NUA, HMGA, AT1G19330,
VHA-A3, AT3G45940, PLP9, AT1G54385, AT4G35240, MYB49, AT5G50915, AT5G45780, AT1G36675, PIP5K1, AT5G37690, AT5G57670, CSLA02, AT5G39895, AT3G45660, NAC050, AT3G55700, AT5G52780, PIRL1, AT5G49210, SVR7, AT1G60010, AT3G06665, AT2G17050, AT3G61480,
AT4G38930, GATB, AT5G18245, UGT73C6, AT5G26150, AT4G13220, AT3G57340, KNAT7, AT1G75890, OPT5, AT2G28060, AT3G22980, AT2G06750, AT5G17720, AT3G02080, ASD2, AT3G54270, AT1G16480, AT4G24840, AT3G46880, UBC9, AT4G13180, AT1G31310, IDD7, scpl6,
AT1G75760, ABCC14, AT1G65170, SDN3, AT3G24420, SKU5, AT5G19170, AT2G36930, AT3G48960, AT1G21925, AT1G77550, AT3G57980, SRF8, UGT71C1, RLP18, EER5, GLR3.3, AT1G54775, ILR2, AT2G24140, AT5G38570, AT4G32105, AVP1, NFU4, PAE1,
NAC028, AT2G07600, MES12, LOL1, AT1G77520, AT2G30380, AT5G62130, EC1.5, AT5G40910, AT3G32047, AT4G19620, AT3G09760, HOL2, AT5G46010, AT3G59660, AGL65, AT4G03090, SYP32, EBS, AAP8, HVA22D, VAR2, AT2G35585, CYN, TZP,
AT5G48020, SRF6, AT3G60318, AT3G14260, AT5G48385, XPL1, AT1G80530, ERD14, AT2G17630, AT1G33590, HCF153, AT1G71000, AT5G64910, AT5G34839, UMAMIT34, AT2G24696, AT1G11125, APM1, AT1G34580, AT1G14890, AT2G31720, AT1G45242, CAT4, PATL1, AT4G03745,
AT1G12845, KUP3, NAC012, MEE44, AT3G13223, ABF2, AT1G04660, AT5G49110, AT5G50150, AT4G13840, AT2G47380, UNE2, UBP1B, AT5G05050, AT3G15480, AT3G56060, AT1G05840, AT1G12470, YUC1, AT5G41774, AT1G49940, CYP78A7, UGT89B1, AT3G63445, AT2G25730,
CYP94D1, AT1G61065, FRS11, AT1G33700, AT3G61700, AT5G65220, UPL7, ARF17, AT4G38140, AT2G27500, KDR, AT3G05990, AT5G19810, iqd2, PLR1, SPY, NRT2.4, NSP1, MIR160b, AT4G08967, AT3G58060, ckl7, AT5G25757, AT2G42365, FIP1,
AT1G50290, AT5G49850, AT2G31100, TRM13, SK13, AT2G02210, AT5G19130, AT1G28280, AT1G25422, DOT5, AT2G42450, RPS4, AT1G33680, AT4G33960, AT1G30310, RBR1, AT1G64610, RLP37, PBE1, scpl46, AT5G26090, AT3G07200, DMS3, AT2G34355, CIPK26,
AGL18, AT3G58050, CCR1, AT1G22882, AT5G19221, AT4G24480, BRCA1, AT5G22555, RBOHB, MES4, TGG3, AT5G37442, FAD6, GTL1, CYP86A2, ASP2, ESP3, AT3G48060, AT1G62970, AT1G34520, GHS1, PLC2, AT1G24060, APC2, AT5G27400,
AT2G43270, AT5G52450, PECT1, AT5G56380, INVH, AT4G23770, KUP9, RLP3, AT2G44800, AT1G61260, AT4G02325, AT3G15358, FUT2, SDHAF2, AT1G25472, AT4G10390, ML4, ACP1, MED10A, AT5G17460, JAZ3, AT1G53430, FRO1, AUR2, WOX11,
PPI1, AT2G37100, APK1A, AT2G41470, AT3G29560, DECOY, ATLIG4, AT2G38646, KEA6, AT3G28685, AT1G32120, AT3G06125, AT3G24580, HAK5, AT4G32080, AT3G51150, AT3G51700, PME7, AT5G51250, AT2G41710, CYTC-2, LUG, AT3G20820, AT2G26270, AT1G04680,
AT1G32250, IAA18, CLPP4, PKS1, TPR13, AT2G27240, TOP1BETA, CYP707A2, AGL44, AT3G54100, AT4G02850, AT2G41930, PRP40C, AT1G72540, AT2G14500, HL, AT4G14149, RBOHD, AT1G60910, AT3G12585, AT3G21480, AT2G34380, AT1G77855, AT4G28170, TPS03,
AT4G05636, SCRL10, AT5G60570, IQD27, AT1G26930, AT4G03813, AT4G08540, AT3G18050, HMGB3, AT5G23340, AT5G09780, AT4G29650, CYSC1, AT1G49938, UGT73C7, AT1G22610, LARP6c, AT1G32930, AT3G44800, AT1G15680, AT1G69900, AT4G14345, AT4G27480, RABH1d, AT1G63430,
AT1G54120, WRKY11, AT2G06420, KNAT4, TAF12, AT5G18510, AT3G13990, AT4G27415, AT5G07160, RABA2c, CYP705A25, AT2G32380, AT2G46220, SCRL8, SOUL-1, AT1G14390, MTR4, AT5G20640, RLP40, AT1G51350, AT2G30740, NRT1.1, AT5G11930, AT5G01440, AT1G70581,
IRT1, AT3G04990, AT4G11400, SKIP5, AT5G38000, VIP1, SNL4, AT5G33250, AT1G51570, AT5G35737, MIR169d, AT1G21080, ATCAD4, OZF1, LEA4-5, AT2G13295, AT4G00130, EME1B, AT1G12423, AT1G29840, AT1G20030, AN3, BOU, AT3G16800, CYP77B1,
AT3G20966, AT5G19700, NAC007, DREB2C, SYTD, AT2G29340, CHR8, ABCG11, AT1G44770, SnRK1.3, GLK2, KNU, AT3G33055, LSU3, AS1, TLP18.3, AT1G06200, AT5G38790, ANAC087, AT5G55270, EMB2369, MAM1, AT3G52700, AT4G11211, DIR1,
AT3G20360, AT1G50730, SUC2, AT2G24300, AT1G30190, AT1G02610, SD2-5, AT3G56770, CCX4, AT1G13145, AT3G30839, AT5G03370, MRH2, AT5G45200, GATA16, EMB2777, AT1G21140, AT4G13370, AT5G35240, ZIP3, AT5G49530, AT1G48360, AT5G16920, CYP71B14, RSH4,
AT3G17850, AT3G46500, AT4G00870, AT5G54375, AT5G58750, MAA3, RPA70D, OLEO4, AT2G32340, BEL1, AT4G12740, AT3G57400, AT4G29410, AT3G20160, ATK2, EPF2, MIR393b, AT2G15020, AT1G65780, MYB96, MYB107, MS3, CYP96A1, AT3G27180, DPBF2,
ACT4, DPE1, UMAMIT25, ATG18H, IMPA-2, AT5G37010, EMB3129, CRR42, ERF13, ATCHX5, ACR4, AT1G58007, NF-YA2, MGT2, AT1G26240, TPPE, AT3G60420, AT5G46020, AT3G44425, EPC1, AT4G21890, AHP1, AT5G25490, AT2G28490, AT4G30260,
AT2G13110, AK-HSDH II, AT5G22560, GATA12, AT5G42445, RIPK, AT3G09505, ATNTH1, AT1G04501, TCP4, AT2G17460, ALPHA-SNAP2, FBA8, WRKY49, AT5G35910, AT5G26730, DOF4.5, AT3G01810, AT1G69360, AT5G16280, CDKB1;1, AT1G35480, SPR1, ATSK12, AT3G20890,
AGP18, AT3G62620, WRKY22, AT1G61840, AT2G27260, AT1G71060, QUA1, AT5G45960, AT2G28570, AT3G60290, AT5G19540, CYP71A25, AT1G50280, AT4G27380, AT3G24506, AT1G12663, AT2G22426, FLS3, FOP1, AT2G24760, AT5G35495, BGAL1, AT4G18650, AGL87, JAZ1,
AT2G23755, RCE1, AT1G23620, AT1G33220, AT2G40270, AT3G56350, UGT73C1, AT4G13970, WAG1, MIR397a, ATTPPA, AT3G18870, SMC2, AT1G79510, AT3G10430, TRFL2, AT1G28190, AT3G11180, SIP1, AT5G24870, IDD1, AT3G53830, AT5G08350, AT4G29790, ZFP3,
AT2G44500, CYP707A1, AT2G41380, ENT7, AT4G04940, HB-2, SRF7, RHS12, AT5G03870, AT3G01300, AT2G27580, AT1G66210, AT2G06025, AT5G46770, AT3G03890, ABA4, OHP2, AT1G29780, AT3G17490, CYP71A27, RSL2, AT5G49180, AT3G22845, AT5G66590, AT4G14730,
AT5G11070, SAMC1, CLE25, TBL18, AT1G63830, AT4G39970, AT4G04408, iqd32, AT5G18310, HDA14, RLP25, AT1G29730, PCR2, AT1G76280, AT5G47550, AT5G36280, WRKY33, ALDH2B4, AT4G33440, AT5G03380, MGT6, SMZ, AT1G66110, AT4G17565, AT3G06970,
SLP2, ML3, AT2G02170, AT3G61750, AT4G33830, GSTU23, MSL10, AT2G37555, AT1G34570, AT1G76360, ZIP4, AT1G75570, AT5G50780, AT3G11415, DOF4.4, NDB3, CRF12, AT2G36680, AT5G28890, EXO70B2, AT5G37940, MOL1, MYB66, CID8, AT1G68940,
FUS5, JMJ18, AT2G07580, AT5G17795, AT5G40847, AT3G60200, AT3G48195, AGO7, IQD3, bZIP44, AT4G23580, IQD25, AT5G55670, AT4G02750, DWA3, ATMDAR2, AT5G41740, FEI2, AT1G54440, PRMT1A, AT3G42717, AT1G69050, AT4G27810, REV, GLR3.4,
AT1G35920, AT4G16560, AT4G00124, AT3G48650, AT2G12730, AT1G54070, CYP91A2, WRKY36, ABCG31, NAC6, AT1G64920, AT4G21437, AT4G30490, PERK4, AT2G28090, AT1G80630, OBP1, AT2G15630, AT2G25790, AGP26, AT2G28320, VAB3, AT4G16880, CFM3A, AT3G56480,
AT5G18525, AT5G49465, AT1G43920, AT1G23074, AT3G27884, HEMG2, AT5G42560, LOX4, AT1G13390, AT4G34730, SWEET1, MYB68, AT3G08840, AT1G18470, PTR5, TCX2, AT2G14730, AT1G29179, AT2G29679, AT1G34440, IAMT1, AT3G23460, TADA, AT4G16580, AT2G37520,
AT2G21190, AT3G18260, AT5G38565, AT1G30350, AT1G35600, PRP40B, RIE1, ZIP11, ECT10, AT1G26921, AT1G45015, AT1G18410, P58IPK, AT3G59068, AT5G04460, AT5G28300, BGL2, AT5G65180, AT3G12880, SCR, AT3G14780, CM1, FDM3, AT1G13310, SRS5,
AT1G34530, AT4G08598, AO4, ECT3, AT1G61420, AT2G34340, AT5G47920, AT2G03410, GPAT3, AT3G45580, AT3G21690, AT1G75730, AT5G18590, AT2G41730, AT2G17500, AT3G30730, AT1G07870, AT3G21910, AT1G64355, BGLU41, GLU2, AT5G53150, AT3G30418, AT4G16150, XTH24,
HDK, CESA9, AT4G27220, AT5G38610, AT3G30790, AT1G78040, TAC1, AT1G60670, AT2G40350, RAP2.4, NTT, AT1G06730, TBL7, AT5G65950, AT1G28840, AT5G43105, AT4G12423, AT5G55220, AT4G00225, MIR776, AT4G05470, AT3G27590, AT3G31909, AT1G09157, AT5G56530,
AT5G11880, AT1G19240, SYCO ARATH, TAFII15, AT1G51120, AT5G44940, AT1G77660, AT4G24950, AT1G65120, AT4G08602, AT1G10717, AT1G28400, AT1G76880, AIM1, AT5G20670, AT5G25530, PHYA, ARAC5, AT5G05350, AT1G29060, AT1G78910, ETG1, THA1, AT2G16810, MAKR3,
AT1G66930, ARF1A1C, TTG1, AT5G46940, HMGB6, AT3G01516, AT2G46535, RGE1, AT4G38560, AT2G04690, AT5G66540, AT5G55045, KT2, PUB9, AT5G65495, AT3G52250, ABIL4, AT1G72210, AT5G31804, AT2G20816, AT4G24790, HB4, ATH1, PP2A, ACS,
PAH1, AT4G17670, AT3G32112, AT5G40645, AT4G10160, AT5G06540, AT2G30560, AT3G12180, PGL2, ENODL1, AT4G14310, AT2G01680, PLL1, AT3G07090, RFI2, AT1G52130, CYP71B18, AT5G24370, IQD24, AT1G01800, AT1G71870, AT1G32190, AT4G36420, TAG1, AS2,
AT3G19940, AT5G43790, AT5G52880, AT4G28140, PGI1, AT4G34400, AT5G37480, AT1G80130, PLA-I{gamma}1, AT3G22133, AT4G13780, WEB1, AT1G12600, AT5G30247, AT3G19663, GAUT13, AT3G53740, AT2G30695, RSZ22, AT1G24686, EMB2247, AT1G56700, AT1G33420, AT4G36610, AT5G54630,
AT1G58460, AT3G05610, EXPA20, TPX1, AT3G27880, 4CL5, OTC, AAO2, LBD25, AT5G63230, RPL5B, AT3G27327, SYP21, AT1G78830, MIR169b, UGT76E12, AT3G59110, AT4G14650, AT1G30430, ST4C, SKP2B, CDSP32, PYL1, AT3G51470, RHA3A,
CLE8, AT2G11440, AT4G32110, SOM, AT3G15700, ELF4-L1, AT1G35450, RLP32, AT4G23432, AGP6, SDP1-LIKE, ZFP2, AT1G34470, AT5G45540, AT3G22800, SYP73, AT2G27770, CYP71B26, PIN6, AT1G60000, AT2G31920, AT3G03670, PHO2, bHLH121, SPPL5,
AT2G28390, DFL1, AT5G07020, RD28, BIN2, RRP41L, AT5G41950, KNAT3, AT5G35425, AT3G22220, HIT3, SIRANBP, AT3G03580, CNI1, AT5G32400, AT1G18810, FAB1, AT1G29080, AT4G05582, AT3G47410, AT1G66190, AT3G57460, AT5G26770, AT4G34810, RS31a,
AT1G22570, AT4G32924, AT2G10256, AT1G56630, AT1G49500, AT5G57330, AT1G68110, TPR16, AT1G02750, AT5G14970, AT5G25770, NCRK, AT2G17930, AT5G11580, AT4G16650, AT5G35805, CYP704B1, AT3G30778, NF-YB3, GRF5, AT3G42800, AT1G17285, AT1G12890, MKK3, AT3G57950,
AT2G14990, AT4G22430, AT1G50570, ATCRT1, AT1G30660, VHA-A1, ZAP1, NET4B, AT3G61389, DWF4, AT2G06830, AT3G04390, AT1G68360, AT1G62770, MYB67, AT2G04795, AT3G03460, CTR1, AT4G06522, AT5G47610, AT5G14720, AT2G23720, PWD, AT1G54720, ACA2,
AT3G09140, AT1G49590, AT1G31990, JAZ4, AT1G43020, MYB43, AT4G28100, MRPL11, AT4G08170, RPL, AT3G13760, Erv1, AT5G06480, AT3G24830, NHL1, GATA20, AT1G20470, BCAT3, RTFL4, ABO3, AT5G51520, TRM28, NTMC2T6.2, AGK2, ACLA-3,
AT2G34320, AT1G48040, AT1G03660, AHL19, BARS1, AT1G69420, AT3G23950, AT1G34300, AT5G41612, AT5G48060, AT5G36080, AT1G30820, AT1G31850, AIRP2, CIPK17, EML3, AT1G52110, AtMYB103, TRN2, AT3G42820, AT1G35820, FRO8, OXS2, AT1G14600, RABC2A,
EMB1006, AT1G66540, AT2G26130, AT4G23110, AAE12, AT5G17010, AT4G14420, COV1, AT1G72620, LTP4, AT3G22470, AT1G79020, AT1G30680, CID11, U2.6, AT5G43066, AT5G21940, UKL3, DOGT1, AT2G41910, AT5G04760, AT4G25400, AT4G22730, MIF2, AT3G09830,
AT1G68080, NOV, EMB2754, AT2G42650, AT3G06000, AT5G65040, AT5G20940, AT1G65010, AT3G24120, AT5G47970, AT1G75090, GDU3, AT5G57480, AT1G67328, AT3G10530, AT4G13720, AT4G22060, PEX10, LCR69, CLC-A, AT5G43560, AT1G73950, DOF2, MYB86, AT3G42700,
AT5G28210, AT5G35930, AT3G27210, NAI1, AT2G04041, SWEET7, AT3G12390, NPC2, TBL1, AT1G05835, CYP72A14, BAM1, PIP2;5, AT4G12780, ATHAL3B, AT4G21903, NAI2, AT3G57710, AT4G20310, QWRF4, MYB113, AT5G57960, ROPGAP3, AT4G12230, AT4G10510,
AT4G12820, AT3G02930, CYP710A1, MRL7, IAA1, AT1G79470, TSL, AT4G13060, LSH10, AT3G25013, AT4G33980, AT3G43970, AT4G31230, ATRER1A, AT5G39785, AT2G20350, CALS1, AT4G11845, AT5G08270, CYP702A6, AGL20, HAT9, AT1G60730, AT2G26511, AT4G14548,
AT1G29830, AT3G01820, AT2G47150, AT3G26000, AT4G09160, AT4G17590, AT1G12451, CES101, ABCC5, AT3G09130, AT1G66300, AT4G03827, AT5G47020, AT3G59230, MSH7, AT3G23870, PP2-B15, FMO GS-OX1, PMT1, CLE19, BGLU31, LCR16, AT1G48170, DGR1, CRK2,
AT4G16330, AT5G58990, AT2G17540, DME, AT2G17525, FIB4, AT3G19340, CDS4, AT1G45170, AT5G05600, AT4G24275, AT4G34412, AT2G35612, AT4G40080, ATML1, AT3G01590, AT2G23790, KAT1, AT2G26780, AT4G30320, AT5G27120, HB25, AT1G18990, BHLH100, PRR3,
AT5G05070, AT3G63006, AT5G62550, AT2G05160, AT3G01690, AT3G10910, D6PKL1, AT5G44680, ARI6, NAC052, AT2G23945, AT3G13432, DGL, AT5G50100, AT4G09190, DEAR2, AT5G02700, AT5G39380, AT5G21100, AT1G74490, AT4G08555, AT5G38370, AT5G61190, PDCB5, AT1G65830,
FBP, AtHB23, AT3G27950, AT5G57860, AT2G23067, AT1G44830, AT1G04684, AT5G12950, AT3G11285, AT3G57020, AT1G30282, AT2G37130, AT4G08510, AT2G01690, AT2G41170, AT4G08990, ERMO2, AT4G26060, AT1G43830, CUC1, AT2G15440, AT1G58400, PDE329, TIP2;3, GPAT6,
RDM4, AT5G65920, DEG3, AT3G61900, CDF2, SFP2, AXS2, AT5G47225, AT5G08760, AT1G43900, AT5G03204, CHAT, AT3G03230, AT4G08660, AT1G42470, MTO1, XCP2, AT2G10253, AT5G41460, AT5G53770, TRM34, AT1G66235, MFDX1, AT1G73480, AT3G25080,
AT5G10200, AT5G48595, AT4G33145, AT1G67050, CP12-2, AT5G26700, MEE66, AT2G07100, AT1G20760, AT1G52910, HPT1, AT3G21010, AT5G13810, AT5G07820, MOS14, AT1G36775, BAM5, AT5G43065, LCR60, GB2, AT3G44326, RHD6, AT5G07315, ABCA6, AT1G69430,
AT3G52480, AT1G05720, AT4G08895, AT5G26731, RABG3d, AT1G60990, AT2G10030, AT2G32788, AT1G54610, AT1G02380, AT1G80831, NET3A, TTN5, AT3G07340, AT2G17710, CRF1, AT4G02405, AT4G22592, CAB1, LAC1, D6PK, BSMT1, AT4G01230, ARF4, GSL09,
AT3G30460, AT2G28080, AT2G37035, AT5G60700, AT3G24150, GATA26, AT3G06455, AT5G14120, AT2G25697, AT5G23650, AT3G23900, MGL, TAF6B, AT1G62680, AT1G23980, AT2G45910, AT2G05260, AT1G43730, AT3G47540, AT4G25620, AT2G04100, ALMT9, SGR2, AT3G18700, AT2G24360,
AT1G19400, AT2G13450, AT1G59880, AT1G07440, AT5G16030, AT4G29610, FAH1, scpl20, AT4G02317, HVA22F, AT3G27865, CPK7, AT1G07840, PHR1, CLE40, AT4G00940, AT1G34660, IREG2, AT1G17270, AT1G14345, APT5, MCT1, FMO, PME1, AT3G27480,
AT3G60580, AT5G65500, AT5G07580, EXP3, BIP2, AT1G60150, AT2G14600, AT1G69520, AOX1C, AT1G13940, ECT8, TPPI, OFP16, AT2G36053, AT1G07330, ADS1, AT4G24110, AMY1, SPL, MED8, AT1G31950, AT2G38365, AT3G47140, AT5G66600, AT1G35870,
RABA1g, AT1G15350, HEC1, AT2G16710, AT4G08956, AT1G04090, AT5G56390, AT5G46874, UGT76D1, PIP1C, AT1G02770, AT3G42930, ZF2, AT2G46100, RLP34, AT3G61090, AT1G76600, AT4G35530, P1R1, MYB39, PHIP1, AT3G54290, emb2739, AT3G04320, NADP-ME2,
AT1G52470, AT1G12340, AT4G12170, PFA-DSP1, NAC2, RALF1, AT5G28150, AT1G57720, AT5G38005, AT1G79570, GPAT5, AT1G04280, ST2B, UGT85A1, SESA1, CBR, AT5G52500, AT2G44430, LLG1, AT2G20142, TY1, AT2G18970, AT1G01100, AT1G74840, BRS1,
AT1G76700, MAC3A, TIC55-II, UMAMIT43-psi, AT1G03440, AT2G04490, bZIP6, AT3G57640, AT5G01250, AT4G03230, AT1G60900, AT4G00390, ATL3, AT1G68238, AT1G57790, AT1G33840, AT5G61140, TSD2, AT1G66830, JAZ7, AT1G47786, AGL79, AT2G16990, AT4G19160, AT1G74150,
AT4G12065, AT2G33200, AT1G56520, MIR172b, AT4G14290, MIF3, SR1, AT2G36170, PR5K, AT1G07070, TTL1, AT5G10290, AT1G76510, PGIP2, AT1G51830, AT1G47670, AT3G58975, AT2G15380, AT1G66250, AT2G05550, RLP11, CYP76C6, AVA-P4, AT5G62030, AT5G27980,
AT1G50950, AT5G28823, AT4G12840, RBCS2B, AT3G20555, AT3G44955, AT5G14940, AT3G04860, ARF23, AT1G59970, AT2G44320, AT5G38220, AT4G26910, LCR, FEZ, AT5G53020, RAD51B, AGO9, CSLA07, HIPP22, AT3G26934, ASG5, EMB2743, AT5G13030, AT3G45090,
AT1G69840, CYP71, CYP715A1, ERF1, AT2G26450, OCT3, NIP7;1, BZO1, AT4G14470, AT1G77610, NAC097, AT2G12780, AT5G59020, AT3G51340, AT5G56980, RLP29, SLP3, NADK1, AT1G10330, AT1G06500, AT4G37090, AT2G19260, AT3G26510, AT1G28590, AT2G16586,
AT3G53065, AT5G26300, AT2G28310, GRF7, CID12, AT2G44770, AT5G11610, AT1G13650, AT1G41770, PRIN2, AT1G78180, AT4G30020, AT4G17010, EXO70A1, AT2G23900, AT1G15490, NAGK, RL2, AT5G01160, AT1G34047, PERK14, UDG4, NAC061, AT3G54000, XTR6,
EIF4B2, AT3G27030, AT2G37220, AT3G48510, AT5G47000, AT1G76870, AT4G11120, AT1G25390, UMAMIT15, AT2G19160, AT1G32385, AT3G62050, AT2G15770, AT1G13630, AT2G36860, AT1G80570, UMAMIT26, AT3G59020, SEC14, AT3G27968, AT3G13226, ATHXK4, BIOF, AT3G62280, AT5G29020,
AT5G22090, CARB, AT1G10310, PPa1, ALPHA-VPE, RE2, AT2G17680, UAH, AT5G07790, ABP1, AT5G04320, EDA9, CWINV5, AT2G18110, AT3G49320, GRX4, WRKY25, AT3G60090, AGL102, HYP1, HA8, FACT, AT4G22265, AT3G45630, CEJ1,
AT2G40435, CYCH;1, AT3G56880, AT4G13170, AT5G56400, AT1G01115, 5-FCL, HEN4, FAD3, CLV3, AT4G10230, WRKY72, UMAMIT21, AT5G35530, AT3G15640, AT5G23700, AT2G27775, AT1G51970, AT4G30970, NF-YA5, AT3G24260, RIC10, AT1G32970, AT4G22214, AT1G24440,
AUD1, AT2G27228, MIR394a, AT3G29152, ACS10, AT5G52180, PKS4, CAX3, AT4G15430, AT3G22550, AT1G30757, AT5G55560, AT4G26870, CSDP1, EDA31, SNOR77, AT5G60400, AT4G27885, AT1G05577, AT5G45790, AT1G13930, CYP81D6, CYP735A2, WAT1, MEE29,
AT3G24860, ACT8, MAKR5, ATSMC2, cycp3;1, AMSH1, AT1G51250, AT4G08134, TES, CLE5, AT4G33770, ANX1, AT3G05220, AT4G08850, AT1G13490, AT5G11910, AT3G12965, AT2G14060, AT3G43352, AT4G37550, AT3G42054, AT1G70420, RAD23D, AT3G44830, AT5G15940,
HDA05, MPK7, CAMBP25, XBAT34, GSTU9, AT3G15070, AT5G51950, SIP4, AT4G26130, AT3G55470, CYP71B2, AT1G28120, AT3G29260, EMB2654, NAT7, BRXL4, AT5G50910, RD19, AT1G33110, BEE3, ABCG19, AT4G38860, PRHA, AT2G05753, NUDX25,
KUOX1, AT5G66720, TPPF, AT2G33730, AT3G43950, AT5G57625, AT5G65676, AT1G73200, NUB, AT1G21780, AT3G05450, FAP1, AT1G50930, AT3G49220, AIG1, NHX6, AT4G21310, AT1G35780, AT2G30230, ACR10, MYB59, AT1G31319, AT1G78210, AT2G18490, AT1G37080,
AT3G57120, AT5G49600, AGP31, EXPA8, AT4G07583, AT2G31902, AT4G07031, BLH1, PIP2;4, HDA15, AT5G58784, AT5G55180, RHB1A, POD1, AT1G78190, AT3G18410, AT2G17850, AT3G25410, SGS3, AT3G47080, AT1G33180, AT2G38090, AT5G39220, CKX3, CYP71B28,
AT1G10640, AT5G60840, LURP1, AT4G16490, AT5G63220, HVA22H, AT1G78820, PAN, AT5G02710, AT5G25210, CYCA3;3, AT1G48010, PUB26, ACS2, AT5G46000, AT1G28630, AT4G32970, AT1G21940, PMD2, AT4G36150, CWLP, COX19-2, AT3G29778, AT1G56140, AT5G36903,
AT2G40420, AT4G13000, ATX1, AT1G20040, RAD4, QUL1, MPK17, AT3G03880, AT1G31130, AT3G48210, AT2G27080, AT2G41780, AT3G05936, MAX2, FBH3, AT1G75530, AT1G18310, AT5G05480, AT1G10410, AT5G25265, bZIP75, AT2G30660, AT4G26340, AT5G42140, AT1G64820,
CHR42, ALPHA DOX2, POB1, AtIPCS2, AT2G30984, BAG2, AT5G32072, GAPCP-2, AT2G25890, AT5G17140, ARI4, AT1G23030, AT1G25530, AT3G20620, AT5G62610, CYCP3;2, AT4G35070, CLE44, VIM1, TIN1, AT1G12330, AT3G18952, NMT2, CPR1, PLP6,
SMC6A, AT4G38890, AT4G22050, AT4G21950, CRK3, AT5G48960, AT5G61660, BGLU44, AT3G09735, AT5G62460, AT2G46662, AT1G33190, AT2G01990, AT5G29890, DAR7, AT4G06700, GH9C2, TPPB, DXR, AT3G26820, ARLA1A, IQD31, OFP18, AT5G37880, AT2G36040,
AT5G38040, PERK15, SYN4, AT1G12630, AT4G38870, AT1G53380, LCR32, AT4G00315, RBP47C, TRIP-1, AT5G43260, AT2G30530, GATA27, EEL, AT4G14272, AT1G68862, AT4G04972, AT3G59780, ADF5, CRU2, SCL3, PDE337, KCS9, TMT3, AT3G62010,
AT3G06310, MIR404, AT4G32020, TDT, AT1G72660, AT1G30160, AT1G68570, VAMP725, AOX1A, TGA9, AT1G12320, AT1G58055, FRD3, RAD9, AT5G60966, AT3G45250, AT1G35740, MYB117, AT1G51355, AT5G45190, TBL30, AT4G32460, ABCG1, AT4G32760, LAC10,
CYP705A21, AT4G32290, VHA-E2, AT5G33175, AT2G11400, AT5G46430, AT1G62305, AT5G26673, AT1G68400, AT5G25630, AT3G02810, AT1G20890, AT5G03130, UMAMIT24, GTG2, AT4G33900, AT1G78850, AT1G76878, AT4G13540, CYP79B3, FBA4, AT1G50530, AT1G54730, AT4G08395, CLE45,
RHA2B, MP, NRT1:2, NAC004, PIP2A, AT2G32970, AT4G14360, DAG1, AT3G13686, AT1G68440, AT1G13608, AT5G43745, AT1G04210, AT5G23027, AT5G05795, AT1G17410, AT2G34030, TPL, AT4G32350, DCL2, ARP7, OCT1, HCS1, AT1G61660, P4H5,
AT5G29602, AT5G18475, AT3G50570, MKK4, AT2G19000, AT1G02670, ZIP5, AT1G71090, AT2G03140, AT4G15620, GSNAP, AT2G34655

Transcription factor: IDD4 (AT2G02080)
